# rho gtpase binding

Organism: Homo sapiens
Source: Harmonizome dataset GO Molecular Function Annotations 2015
Set type: molecular function

Interacting selectively and non-covalently with Rho protein, any member of the Rho subfamily of the Ras superfamily of monomeric GTPases. Proteins in the Rho subfamily are involved in relaying signals from cell-surface receptors to the actin cytoskeleton. (Gene Ontology, GO_0017048)

Genes (71):
ABI2, AKAP13, ARFIP2, ARHGAP4, ARHGEF16, ARHGEF2, BRK1, C15orf62, CDC42BPB, CDC42EP1, CDC42EP2, CDC42EP3, CDC42EP4, CDC42EP5, CDKL5, CIT, CYFIP1, DAAM1, DAAM2, DAPK3, DIAPH1, DIAPH2, DIAPH3, DOCK10, DOCK11,
DOCK4, DOCK7, DOCK9, DVL1, ECT2, EPS8, FLNA, FMNL1, FMNL2, FMNL3, HACE1, INF2, IQGAP1, IQGAP2, IQGAP3, ITPKA, KCTD13, KIF3B, LRRK2, MAP3K11, NCF2, NCKAP1, NET1, NOX1, NOXA1,
OCRL, PAK3, PARD6A, PFN1, PKN1, RAB7A, RALBP1, RCC2, RHOH, ROCK1, ROCK2, RTKN, SOD1, SRGAP1, SRGAP2, SRGAP3, TNFAIP1, TRIOBP, WASF1, WHAMM, YBX3

Link: http://amigo.geneontology.org/amigo/term/GO:0017048
